Organism: Homo sapiens
Source: Alliance of Genome Resources disease annotations
Evidence codes: IAGP association of genotype and phenotype

Associated genes (1):
- SLC25A10 (solute carrier family 25 member 10): implicated, IAGP

Disease: mitochondrial DNA depletion syndrome 19
A mitochondrial DNA depletion syndrome that has material basis in compound heterozygous mutation in the SLC25A10 gene on chromosome 17q25.3.
Identifier: DOID:0070450
Synonyms: MTDPS19; SLC25A10-RELATED CONDITION
Parent terms: is a autosomal recessive disease; is a mitochondrial DNA depletion syndrome
